# cellular response to temperature stimulus

Organism: Nakaseomyces glabratus CBS 138
Source: Gene Ontology annotations
Aspect: biological process
Evidence codes: IEA electronic annotation

Any process that results in a change in state or activity of a cell (in terms of movement, secretion, enzyme production, gene expression, etc.) as a result of a temperature stimulus.

Genes annotated directly (1):
- CAGL0I03344g: acts upstream of or within, IEA

Identifier: GO:0071502
Synonyms: cellular response to thermal stimulus
Parent terms: is a response to temperature stimulus
